Compound: 2-aminofluorene
Species: Homo sapiens
Database: DSigDB
Evidence: PubChem bioassay activity

Targets (7):
- BAZ2B (bromodomain adjacent to zinc finger domain 2B): Potency 50.1187 uM
- MAP3K3 (mitogen-activated protein kinase kinase kinase 3)
- MCL1 (MCL1 apoptosis regulator, BCL2 family member)
- ESR1 (estrogen receptor 1): Potency 4.3013 uM
- GFER (growth factor, augmenter of liver regeneration)
- AHR (aryl hydrocarbon receptor): AhR Potency (uM) 22.4011 uM; Potency 68.1713 uM
- AR (androgen receptor): Potency 60.7578 uM
